# 5'-(N(7)-methyl 5'-triphosphoguanosine)-[mRNA] diphosphatase activity

Organism: Danio rerio
Source: Gene Ontology annotations
Aspect: molecular function
Evidence codes: IEA electronic annotation

Catalysis of the reaction: a 5'-end (N2,N2,N7-trimethyl 5'-triphosphoguanosine)-ribonucleoside in mRNA + H2O = a 5'-end diphospho-ribonucleoside in mRNA + 2 H+ + N7-methyl-GMP. Can also use (N7-methyl 5'-triphosphoguanosine)-ribonucleoside in mRNA as a substrate.

Genes annotated directly (1):
- dcps (decapping enzyme, scavenger): enables, IEA

Identifier: GO:0140932
Synonyms: m(7)GpppN m(7)GMP phosphohydrolase activity; m(7)GpppX diphosphatase activity; m(7)GpppX pyrophosphatase activity
Parent terms: is a pyrophosphatase activity
